monocyte differentiation (GO:0030224)
Mus musculus, miEAA, GO Annotations indirect mature

microRNAs (78):
- mmu-miR-138-5p
- mmu-miR-1199-5p
- mmu-miR-139-5p
- mmu-miR-466a-3p
- mmu-miR-5135
- mmu-miR-149-5p
- mmu-miR-200c-3p
- mmu-miR-1192
- mmu-miR-466m-5p
- mmu-miR-26a-5p
- mmu-miR-369-5p
- mmu-miR-495-3p
- mmu-miR-466d-3p
- mmu-miR-1897-5p
- mmu-miR-466e-3p
- mmu-miR-30c-5p
- mmu-miR-539-3p
- mmu-miR-15a-5p
- mmu-miR-93-5p
- mmu-miR-504-5p
- mmu-miR-329-3p
- mmu-miR-30e-5p
- mmu-miR-466h-5p
- mmu-miR-1943-5p
- mmu-miR-759
- mmu-miR-297b-3p
- mmu-miR-466f-3p
- mmu-miR-10b-5p
- mmu-miR-200b-3p
- mmu-miR-706
- mmu-miR-30b-5p
- mmu-miR-122-5p
- mmu-miR-466n-5p
- mmu-miR-3473a
- mmu-miR-27a-3p
- mmu-miR-185-5p
- mmu-miR-186-5p
- mmu-miR-381-3p
- mmu-miR-327
- mmu-miR-106a-5p
- mmu-miR-5101
- mmu-miR-150-5p
- mmu-miR-1195
- mmu-miR-499-5p
- mmu-miR-106b-5p
- mmu-miR-30a-5p
- mmu-miR-669m-5p
- mmu-miR-24-3p
- mmu-miR-223-3p
- mmu-miR-20a-5p
- mmu-miR-467g
- mmu-miR-17-5p
- mmu-miR-466j
- mmu-miR-129-5p
- mmu-miR-10a-5p
- mmu-miR-3108-5p
- mmu-miR-876-5p
- mmu-miR-362-3p
- mmu-miR-3082-5p
- mmu-miR-511-3p
- mmu-miR-882
- mmu-miR-466l-3p
- mmu-miR-125b-5p
- mmu-miR-126a-3p
- mmu-miR-27b-3p
- mmu-miR-466i-3p
- mmu-miR-146a-5p
- mmu-miR-709
- mmu-miR-741-3p
- mmu-miR-384-5p
- mmu-miR-17-3p
- mmu-miR-804
- mmu-miR-29b-3p
- mmu-miR-3089-5p
- mmu-miR-30d-5p
- mmu-miR-16-5p
- mmu-miR-340-5p
- mmu-miR-20b-5p
